GO term: posterior mesonephric tubule development
Species: Rattus norvegicus
Database: Gene Ontology annotations
Description: The progression of the posterior mesonephric tubule over time, from its initial formation to the mature structure. The posterior mesonephric tubule is an epithelial tube that is part of the mesonephros.
Identifier: GO:0072166
Parent terms: is a mesonephric tubule development
Child terms with annotated genes: specification of posterior mesonephric tubule identity (1)
Aspect: biological process
Evidence codes: ISO sequence orthology; ISS sequence or structural similarity

Genes annotated directly (2):
- Wt1 (WT1 transcription factor): involved in, ISS; ISO
- Osr1 (odd-skipped related transcription factor 1): involved in, ISS; ISO
